Organism: Homo sapiens
Source: ChEA3, ARCHS4 co-expression library
Content: the 300 genes whose expression follows the factor's most closely across public RNA-seq samples

Co-expressed genes (300):
UBE2U, PCNAP1, CYLC1, TAAR2, H2AP, KLF3P2, OR5I1, RPS2P25, RNF133, RPL31P52, SEC24D, SCP2D1, TAFA3, RPL21P108, MALSU1, NCOR1P1, ANTXRL, ERICH2, HYLS1, KCNH7, HNRNPCP2, ARL2BPP1, RNF148, ZNF733P, NCOR1P2,
TMEM31, GTSF1L, VN1R32P, PPP1R2C, LEUTX, ZFC3H1, PRSS54, CCDC54, NCOR1P3, GARIN3P1, HMGB4, TAAR3P, PRM1, OAZ3, SEPTIN7P9, ISM1, TRIM60P5Y, VWA3B, CBY3, ZNF735, OR11A1, MISFA, CFAP263, SUMO1P1, LRRC52,
OR5T2, ACTRT1, ZSCAN5B, DKKL1, ZNF679, PRAMEF4, DUXA, MBD3L2, KCNJ13, TPTE, PRDM4, TAFA2, JRKL, TDRD15, FOXR1, CST8, PRAMEF11, PRAMEF5, CCDC110, TPRX1, TMEM191A, PRAMEF15, KHDC1P1, C1DP4, ZNF706,
DBIL5P, PRAMEF25, MBD3L5, VN1R31P, EQTN, GOLGA6A, EVX1, C1DP2, UBXN4, ERLN, AXDND1, TPRX2, ZNF599, UBTFL2, SPATA31F2P, PRAMEF19, VN1R25P, IGLVIVOR22-2, CCDC182, PRAMEF22, OR7E156P, PRAMEF6, BRDT, LRRC37A3, ARAFP3,
UBTFL3, HNRNPCL3, PRAMEF9, PRSS21, SPATA31C1, POLR1HASP, CCDC144A, OR4K2, OR2H1, AKNAD1, ARIH2P1, PRAMEF18, AKAP4, SSU72L5, ZNF734P, DCAF4L2, KHDC1L, ZNF723, DUXB, GALNTL5, ZIM3, OR1A1, GAPDHP17, PDSS1P2, PABPC1P5,
ZNF721, PRSS58, TNP1, ZNF705D, KLF17, OR52B6, FAM120C, OR5M6P, RNF17, CABS1, GTF2IP7, DNAJC21, ZSCAN4, ZNF736, SPATA31D5P, OR5M7P, DPRX, FAM238B, SPDYE10, UBTFL5, RGPD3, EI24P1, CTAGE1, KIF2B, TBC1D26,
RPL12P22, LELP1, PGAP2, ATP11C, OR11K1P, FAM47A, HSFY1P1, ZNF280A, INMT, TMEM167AP1, CYLC2, NME7, SPATA31C2, ADAM7, GTF2IP20, IL17B, ZNF876P, TRIM42, KBTBD7, OR10D3, RPEP2, SPANXN5, GAGE12E, SOX30, SPATA31D1,
SSX4, SSX4B, HNRNPCL4, BRDTP1, TMCO5B, FSCN3, GTF2IP12, PRM2, GOLGA6D, SSX2, GARIN3, JAKMIP3, OR4F1P, SSX2B, MBD3L4, H1-7, PRR30, UBE2DNL, PRAMEF27, ADAM30, SPATA31D3, TBC1D28, ACTRT3, DRD3, PRAMEF20,
AAMDC, ZNF736P1Y, CRADD, AKAP3, SSU72L2, ARGFX, CFAP221, LYPD4, DPPA3P2, KRTAP8-2P, CDY6P, DUSP21, ARL2BPP6, ACTL7B, TRIM17, PRAMEF26, ARF1P3, OR7E104P, LRRC37A9P, USP6, TEX15, SSU72L4, TBC1D3P1, MITD1, SPATA31A1,
NDUFB10P1, COLGALT2, TRMT5, HNRNPCL1, MORN1, NUP210P1, TP53TG3D, PRR23B, SPZ1, FAM90A6P, SSU72L3, OR7E31P, CALR3, LUZP4, CPAP, AGAP4, SPATA31F1, SPATA31A5, VN1R2, ZNF736P2Y, OR9R1P, CFAP144P1, HSFY1, TAS1R1, TXNDC2,
GOLGA6L22, CCDC158, TBC1D3B, PAPOLB, CT83, VCX2, PRSS37, NSUN4, PRAMEF17, RGPD8, RNF103, VN1R35P, ADIG, TEKT3, VGLL3, GAS2L1P2, SLC2A13P1, ZNF728, NPIPB6, PGAM1P1, SNX15, OR10AG1, LRRC37A11P, SSU72L6, RNASE11,
OR4R2P, KHDC1, IQCF1, CSNK1A1P1, FBXO39, TBC1D3F, GARIN6, SPATA31A3, RFPL3S, AGAP5, IGHV1OR15-6, DPPA3, LOXHD1, EFCAB12, ODF1, IPO11, GIGYF2, ZNF716, NPIPB7, LTN1, NAA11, COX7B2, FIGLA, PTCD3, LRRIQ4

Transcription factor: ZNF479 (zinc finger protein 479)
